Organism: Homo sapiens
Source: GeneSigDB
Tissue: Lymphoma
Study organism: Human
Platform: affy_U133Plus2
Source paper: PMID 16357179, Table11

Genes (21):
- RCBTB2 (RCC1 and BTB domain containing protein 2)
- ZNF200 (zinc finger protein 200)
- SLC30A1 (solute carrier family 30 member 1)
- SLC38A2 (solute carrier family 38 member 2)
- DDIT4 (DNA damage inducible transcript 4)
- ARHGAP17 (Rho GTPase activating protein 17)
- MT1X (metallothionein 1X)
- EGLN1 (egl-9 family hypoxia inducible factor 1)
- GPR146 (G protein-coupled receptor 146)
- PFKFB3 (6-phosphofructo-2-kinase/fructose-2,6-biphosphatase 3)
- MT2A (metallothionein 2A)
- SLC39A10 (solute carrier family 39 member 10)
- PRKACB (protein kinase cAMP-activated catalytic subunit beta)
- HBEGF (heparin binding EGF like growth factor)
- ZNF302 (zinc finger protein 302)
- KDM3A (lysine demethylase 3A)
- PIK3IP1 (phosphoinositide-3-kinase interacting protein 1)
- HSPA1B (heat shock protein family A (Hsp70) member 1B)
- MT1F (metallothionein 1F)
- GTF3C2 (general transcription factor IIIC subunit 2)
- SAMTOR (S-adenosylmethionine sensor upstream of mTORC1)

Signature: Lymphoma_Lecane05_26genes
Table 1. Genes differentially expressed in response to MGd treatment
